# ubiquitin-protein transferase activity

Organism: Macaca mulatta
Source: Gene Ontology annotations
Aspect: molecular function
Evidence codes: IBA biological aspect of ancestor; IEA electronic annotation; ISS sequence or structural similarity

Catalysis of the transfer of ubiquitin from one protein to another via the reaction X-Ub + Y = Y-Ub + X, where both X-Ub and Y-Ub are covalent linkages.

Genes annotated directly (9):
- BRCA1 (BRCA1 DNA repair associated): enables, IBA; IEA; ISS
- MAEA (macrophage erythroblast attacher, E3 ubiquitin ligase): enables, IEA | contributes to, IBA
- RBX1 (ring-box 1): enables, IEA | contributes to, IEA
- RMND5A (required for meiotic nuclear division 5 homolog A): enables, IEA | contributes to, IBA
- RMND5B (required for meiotic nuclear division 5 homolog B): enables, IEA | contributes to, IBA
- RNF20 (ring finger protein 20): enables, IEA | contributes to, IEA
- RNF40 (ring finger protein 40): enables, IEA | contributes to, IEA
- TRAF6 (TNF receptor associated factor 6): enables, IEA; ISS
- TRIM5 (tripartite motif containing 5): enables, IEA; ISS

Genes annotated directly: enables, IEA (163):
A0A5F7ZAM3, AMFR, ANAPC11, ANKIB1, AREL1, ARIH1, ARIH2, BIRC2, BIRC3, BIRC6, BRAP, CBL, CBLB, CBLC, CDC34, DTX3L, FANCL, FBXL14, FBXO11, FBXO4, FBXW11, G2E3, HACE1, HECTD1, HECTD2,
HECTD4, HECW1, HECW2, HERC1, HERC2, HERC3, HERC4, HERC5, HERC6, HUWE1, ITCH, KLHL20, LOC712294, LOC716637, LRSAM1, LTBP2, LTN1, MALT1, MARCHF6, MARCHF8, MDM2, MGRN1, MIB1, MIB2, MUL1,
MYLIP, NEDD4, NEDD4L, NEURL1, NHLRC1, PDZRN3, PELI1, PJA2, PPIL2, PRKN, PRPF19, RAG1, RBBP6, RBCK1, RC3H1, RCHY1, RFWD3, RLIM, RNF115, RNF122, RNF125, RNF139, RNF14, RNF144A, RNF144B,
RNF152, RNF157, RNF166, RNF167, RNF181, RNF186, RNF187, RNF19A, RNF19B, RNF208, RNF217, RNF220, RNF25, RNF31, RNF41, RNF43, RNF5, RNF6, RNF7, RNF8, SHPRH, SIAH1, SIAH2, SMURF1, SMURF2,
STUB1, TOPORS, TRAF3, TRAF7, TRAIP, TRIM11, TRIM13, TRIM17, TRIM21, TRIM23, TRIM24, TRIM27, TRIM28, TRIM3, TRIM32, TRIM33, TRIM37, TRIM47, TRIM65, TRIM68, TRIM69, TRIM71, TRIP12, UBE2A, UBE2B,
UBE2D1, UBE2D2, UBE2D3, UBE2D4, UBE2E2, UBE2E3, UBE2F, UBE2G1, UBE2G2, UBE2H, UBE2K, UBE2L3, UBE2M, UBE2N, UBE2O, UBE2Q1, UBE2Q2, UBE2R2, UBE2T, UBE3A, UBE3B, UBE3C, UBE4A, UBE4B, UBOX5,
UBR1, UBR3, UBR5, UHRF1, UHRF2, WDSUB1, WWP1, WWP2, XIAP, ZFP91, ZNRF1, ZNRF3, ZSWIM2

Genes annotated directly: enables, IBA; IEA (15):
CHFR LNX1 MARCHF4 MARCHF9 OBI1 RNF123 RNF135 RNF141 RNF146 RNF168 RNF182 RNF213 RSPRY1 TNFAIP3 TTC3

Genes annotated directly: enables, IEA; IBA (7):
CNOT4, DZIP3, HECTD3, MARCHF11, RNF103, RNF130, TRAF2

Genes annotated directly: enables, IBA (10):
- F6YCJ6
- LNX2 (ligand of numb-protein X 2)
- MARCHF2 (membrane associated ring-CH-type finger 2)
- MARCHF3 (membrane associated ring-CH-type finger 3)
- NSMCE1 (NSE1 homolog, SMC5-SMC6 complex component)
- RNF113A (ring finger protein 113A)
- RNF113B (ring finger protein 113B)
- RNF169 (ring finger protein 169)
- RNF214 (ring finger protein 214)
- TRIM36 (tripartite motif containing 36)

Genes annotated directly: contributes to, IEA (11):
- BARD1 (BRCA1 associated RING domain 1)
- BCOR (BCL6 corepressor)
- CUL3 (cullin 3)
- DTL (denticleless E3 ubiquitin protein ligase homolog)
- FBXL3 (F-box and leucine rich repeat protein 3)
- KLHL13 (kelch like family member 13)
- KLHL21 (kelch like family member 21)
- KLHL42 (kelch like family member 42)
- KLHL9 (kelch like family member 9)
- RNF2 (ring finger protein 2)
- UBE2S (ubiquitin conjugating enzyme E2 S)

Further genes annotated to more specific terms (220):
RFFL, RNF145, PEX2, TRIM60, BTRC, LONRF3, NFX1, LOC693283, LIMK2, TRIM4, LOC106993426, CBLL2, NT5C2, ASB12, ZNF598, BTNL8, RAD54L2, RNF151, RNFT1, RNF10, LONRF1, FBXO30, TRIM77, BTN2A1, DTX4,
UBE2E1, NEURL4, SIAH3, CBLL1, TRIM56, RNF38, RFPL4A, PEX10, RNF111, TRIML2, TRIM38, CCNB1IP1, AKTIP, A0A1D5QFY2, F6S052, TRIM55, TRIM44, UBE2J2, FBXO44, SH3RF3, UBE2L6, TRIM58, JADE2, ARMC5, PCGF5,
NOSIP, RNF24, ASB2, ERMAP, COP1, RNF150, DCST1, F7EBI3, SH3RF1, HDAC6, F6Y253, TRIM62, TRIM14, MID2, RNF185, FBXO17, ZNRF4, TRIM40, FBXO40, RPGR, RAD51D, SPRYD4, BTN2A2, F7EGV7, LOC695887,
TMEM129, MYCBP2, TRIM2, TRIM54, VPS18, RNF128, PIAS4, MKRN3, RNF170, FSD1L, BFAR, TRAF3IP2, RNF180, RNF212B, FBXO6, LOC693602, CDC42, TAF1, BIRC7, BSPRY, PJA1, ARK2N, TRIML1, TRIM26, PPP1R11,
TRIM59, RNF227, TRIM52, TRIM10, TMEM131L, TRIM35, RNF44, BTN1A1, TRIM7, MDM4, LOC718749, TRIM41, LOC703832, DTX1, RNF13, RNF4, TRIM25, ZNRF2, A0A5F7ZA02, SYVN1, E4F1, RNF138, RNF39, NHLRC3, TRIM15,
KCMF1, TRIM6, TRIM9, ASB1, A0A5F8A332, RNF26, RNF149, RNFT2, TRAF4, RNF11, GID4, WDR24, LOC723030, MSL2, RNF175, ZNFX1, RNF121, ARK2C, RNF215, TRIM63, DTX3, C9H10orf90, RING1, RC3H2, UBE2L5,
PCGF3, BTN3A3, RPP21, RNF126, TRIM39, IRF2BPL, MKRN2, NEURL3, PELI3, MARCHF10, TRIM34, UBR4, RNF114, RNF183, MARCHF5, UBE3D, MKRN1, FSD2, UBR7, TRIM16, LOC106995677, UBE2Z, NEURL1B, TRIM50, CUL4A,
NEURL2, DTX2, LOC693908, HLTF, NCCRP1, TOPORSL, UBR2, RNF34, LOC114669927, TRIM45, RNF223, TRIM66, RNF216, LOC697527, TRIM8, LOC721718, TRIM72, LOC106996466, PELI2, UBE2U, TRIM22, CUL9, ANAPC10, F7H1L5, RNF112,
MARCHF1, UBE2QL1, MID1, RAD18, TRAF5, LONRF2, MEX3C, UBE2W, LOC705507, UBE2J1, UBE2C, MARCHF7, FBXO2, A0A1D5QFT2, PHF7, SH3RF2, SHARPIN, RFPL1, MEFV, AGTPBP1

Identifier: GO:0004842
Parent terms: is a ubiquitin-like protein transferase activity
Child terms with annotated genes: ubiquitin protein ligase activity (378); ubiquitin conjugating enzyme activity (39)
